PMC9854375-peerj-11-14384-s002.xlsx-Down GO2Protein-Gene Name
Homo sapiens, Enrichr library Rummagene signatures

Study: PMC9854375
Set type: gene sets mined from supplementary tables of open-access papers
Resource: https://rummagene.com/

Labelled down (422):
AARS1, AATF, ABI1, ACAA2, ACADVL, ACAT1, ACLY, ACO1, ACOT9, ACP1, ACTG1, ACTR3, ADH5, ADSL, AFG3L2, AGPS, AHCY, AHCYL1, AHNAK2, AHR, AIMP1, AIMP2, AKR1B1, ALDH1A3, ALDH2,
ALDH6A1, ALDOA, ALG5, ANKRD54, ANXA4, AP1B1, ARCN1, ARHGEF7, ARMC6, ARPC1B, ASPH, ASS1, ATE1, ATG3, ATP6V1A, ATP6V1B2, ATP6V1E1, BAG2, BLM, BLVRA, BMS1, BPNT1, BRD1, BRPF3, BUB3,
CAMK2D, CAND1, CANX, CAP1, CAPN1, CAPRIN1, CAPZA2, CAPZB, CBR1, CCNK, CCT3, CCT4, CCT5, CCT6A, CDC42, CENPF, CFL1, CHEK1, CHMP1A, CHORDC1, CKAP5, CLGN, CLIC1, CLIC4, CLIP1,
CLTC, CMTR1, CNBP, CNOT11, CNP, COMMD6, COPA, COPB2, CORO1C, COX17, CPNE3, CPT2, CRIP1, CTNNA1, CTNND1, CTPS1, CTSZ, CUL3, CYFIP1, DAZAP1, DCTN1, DCTN5, DDT, DDTL, DDX1,
DDX21, DDX39B, DDX5, DEK, DFFA, DHX9, DLD, DNAH3, DNAJC7, DNM2, DNMT1, DSP, DSTN, DYNC1H1, ECH1, EEF2, EIF1, EIF2B3, EIF4G1, EIF5A2, EMG1, ENO1, EP300, ESD, ETFA,
FABP5, FABP5P3, FAM3C, FASN, FBL, FEN1, FHL2, FLNA, FLNB, FRG1, FTO, FTSJ3, FYCO1, GALE, GALNT3, GANAB, GART, GATM, GCN1, GDI2, GEMIN5, GFM1, GFPT1, GGCT, GMDS,
GNAS, GSR, GTF2I, GTPBP4, H2AX, H3-3A, H3-5, H3C13, H3C14, H3C15, HADHA, HADHB, HDAC1, HDGF, HDLBP, HIBCH, HMGA1, HMGB1, HMGCL, HMGCS1, HMGCS2, HMOX2, HNRNPD, HNRNPR, HNRNPU,
HP1BP3, HSP90AA1, HSP90AA4P, HSP90AB1, HSP90AB3P, HSPA4, HSPA4L, HSPA9, HTATSF1, HUWE1, IDH1, IDH3A, IFI30, IGF2R, IMPDH2, ING4, IPO5, IQGAP2, ITGB4, ITPR3, ITPRID2, JADE2, KDM3A, KIF21A, KIF5B,
KLC2, KMT2B, KMT2C, LASP1, LEMD2, LGALS3, LIG1, LIMA1, LIMS1, LMAN1, LONP1, LRPPRC, MACROH2A1, MANF, MCM6, MCTS1, ME1, MEAF6, MECR, MET, MIF, MIS12, MKI67, MLKL, MLLT1,
MSH6, MTHFD1, MYH9, MYO18A, MYO6, MYOF, NAA15, NANS, NAP1L1, NCOA2, NDRG1, NIPBL, NNT, NOP58, NPM1, NSDHL, NSUN2, NT5C, NUCLEOLIN, NUMA1, NUMB, NUP62, OGDH, OSBPL8, OTUB1,
P4HB, PACSIN2, PAFAH1B1, PAICS, PARK7, PBX4, PCBP1, PCID2, PDCD6IP, PDHA1, PDHB, PDIA3, PDLIM1, PDXDC1, PDXDC2P, PFN1, PFN2, PGD, PGK1, PHACTR4, PIP4K2B, PIP4K2C, PKM, PLEC, PLS3,
PMPCA, PNPLA8, POLG, POLR1B, PPIA, PPP1CA, PPP1R1B, PPP2CA, PPP3R1, PPT1, PRDX1, PRDX5, PRKAR1A, PRKAR2A, PRKCA, PRKDC, PRPF8, PRRC2C, PSMA6, PSMC3, PSMC4, PSMD11, PTGES3, PTPN11, PYGB,
RAB1A, RACK1, RAD50, RAN, RANBP1, RANBP2, RARS1, RB1, RBBP5, RBM47, RELA, RHOA, RNF213, RNF40, RPE, RPEL1, RPL11, RPL19, RPL3, RPN1, RPS11, RPS14, RPS4X, RPS5, RPS9,
RRM1, RSF1, RTCB, S100A10, SAE1, SAFB2, SBDS, SCRIB, SEC13, SEC31A, SEC61B, SEPHS1, SEPHS2, SEPTIN7, SERPINB5, SERPINH1, SF1, SFPQ, SHMT2, SKP1, SMC2, SMC3, SMCHD1, SMS, SNRPC,
SNX6, SORBS3, SORD, SOX9, SP100, SPECC1L, SPINT2, SPSB1, SPTAN1, SPTBN1, SRPRB, SRRT, STAG2, STARD10, STARD7, STAT1, STK26, STMN2, STRAP, SUCLA2, SYMPK, SYNCRIP, TAGLN2, TATDN1, THOC2,
TKT, TLN1, TNRC18, TOP1, TOP2B, TRERF1, TRIM33, TRIM8, TRMT1, TSLIG3B, TST, TUFM, TXNDC5, TXNRD1, TYW3, UBA2, UBA52, UBE2I, UBE2L3, UBE2L5, UBE2M, UBE2V2, UBE2Z, UFC1, UGP2,
UNC45A, UPF1, USP5, USP9X, UXS1, VAPA, VAPB, VCL, VDAC2, VDAC3, VPS35, VRK1, WDR5, WRNIP1, XPNPEP1, XPO1, XPO5, XRCC6, XRN2, ZC3HAV1, ZFYVE16, ZMYM2
